GJD4 (Homo sapiens): relations recorded in curated interaction databases

GJD4 interacts with BRD2 (BioGRID) [PMID 31753913]; DPP9 (BioGRID) [PMID 33961781]; FOXK2 (BioGRID) [PMID 33961781]; LNX1 (BioGRID) [PMID 22889411]; MBLAC2 (BioGRID) [PMID 33961781]; PTER (BioGRID) [PMID 33961781]; SMARCA2 (BioGRID) [PMID 31753913]; STXBP1 (BioGRID) [PMID 33961781]; STXBP2 (BioGRID) [PMID 33961781]; STXBP3 (BioGRID) [PMID 33961781]; TMEM31 (BioGRID) [PMID 32296183]; ZNF708 (BioGRID) [PMID 33961781].